GO term: deaminated glutathione amidase activity
Species: Bos taurus
Database: Gene Ontology annotations
Description: Catalysis of the reaction: N-(4-oxoglutarate)-L-cysteinylglycine + H2O = 2-oxoglutarate + L-cysteinylglycine.
Identifier: GO:0110050
Parent terms: is a hydrolase activity, acting on carbon-nitrogen (but not peptide) bonds, in linear amides
Aspect: molecular function
Evidence codes: IEA electronic annotation; ISS sequence or structural similarity

Genes annotated directly (1):
- NIT1 (nitrilase 1): enables, IEA; ISS
